negative regulation of T cell receptor signaling pathway (GO:0050860)
Homo sapiens, miEAA, GO Annotations indirect mature

microRNAs (261):
hsa-miR-28-5p, hsa-miR-4296, hsa-miR-4789-5p, hsa-miR-495-3p, hsa-miR-4430, hsa-miR-17-5p, hsa-miR-5007-5p, hsa-miR-548x-5p, hsa-miR-6893-5p, hsa-miR-1303, hsa-miR-4294, hsa-miR-548aj-5p, hsa-miR-361-5p, hsa-miR-653-3p, hsa-miR-4685-3p, hsa-miR-376a-5p, hsa-miR-3680-5p, hsa-miR-5588-3p, hsa-miR-143-5p, hsa-miR-431-5p, hsa-miR-519c-3p, hsa-miR-34c-5p, hsa-miR-4733-5p, hsa-miR-449a, hsa-miR-4692,
hsa-miR-3666, hsa-miR-32-5p, hsa-miR-4719, hsa-miR-744-5p, hsa-miR-548az-5p, hsa-miR-6829-3p, hsa-miR-4423-5p, hsa-miR-130b-3p, hsa-miR-2114-5p, hsa-miR-193b-3p, hsa-miR-4706, hsa-miR-877-5p, hsa-miR-1539, hsa-miR-1208, hsa-miR-3944-5p, hsa-miR-5011-5p, hsa-miR-548g-5p, hsa-miR-548n, hsa-miR-8055, hsa-miR-181a-5p, hsa-miR-15a-5p, hsa-miR-6715b-5p, hsa-miR-33b-3p, hsa-miR-4656, hsa-miR-218-5p,
hsa-miR-149-5p, hsa-miR-766-5p, hsa-miR-4282, hsa-miR-3606-3p, hsa-miR-93-5p, hsa-let-7a-5p, hsa-miR-331-3p, hsa-miR-548t-5p, hsa-miR-4277, hsa-miR-302a-5p, hsa-miR-515-3p, hsa-miR-6516-3p, hsa-miR-4295, hsa-miR-4680-3p, hsa-miR-3660, hsa-miR-183-5p, hsa-miR-128-3p, hsa-miR-548au-3p, hsa-miR-605-5p, hsa-miR-6730-3p, hsa-miR-367-5p, hsa-miR-4766-5p, hsa-miR-4265, hsa-miR-181b-2-3p, hsa-miR-374a-3p,
hsa-miR-936, hsa-miR-1228-3p, hsa-miR-210-3p, hsa-miR-5688, hsa-miR-4420, hsa-miR-7-2-3p, hsa-miR-155-5p, hsa-miR-6719-3p, hsa-miR-376a-2-5p, hsa-miR-6501-5p, hsa-miR-524-5p, hsa-miR-31-5p, hsa-miR-520g-3p, hsa-miR-7-1-3p, hsa-miR-3158-3p, hsa-miR-6885-3p, hsa-miR-513c-3p, hsa-miR-6874-3p, hsa-miR-519e-3p, hsa-miR-5701, hsa-miR-548f-5p, hsa-miR-519b-3p, hsa-miR-382-5p, hsa-miR-1-3p, hsa-miR-6510-5p,
hsa-miR-6805-3p, hsa-miR-519d-3p, hsa-miR-221-5p, hsa-miR-27a-5p, hsa-miR-490-3p, hsa-miR-184, hsa-miR-7152-5p, hsa-miR-6768-5p, hsa-miR-4672, hsa-miR-4677-3p, hsa-miR-335-5p, hsa-miR-504-3p, hsa-miR-506-5p, hsa-miR-6721-5p, hsa-miR-139-3p, hsa-miR-92a-3p, hsa-miR-1914-5p, hsa-miR-106a-5p, hsa-miR-1202, hsa-miR-1267, hsa-miR-26b-5p, hsa-miR-5691, hsa-miR-10a-5p, hsa-miR-130a-3p, hsa-miR-2278,
hsa-miR-25-3p, hsa-miR-6889-3p, hsa-miR-7106-3p, hsa-miR-377-3p, hsa-miR-4280, hsa-miR-190a-3p, hsa-miR-3193, hsa-miR-708-5p, hsa-miR-1264, hsa-miR-4322, hsa-miR-3677-5p, hsa-miR-3135b, hsa-miR-301a-3p, hsa-miR-624-3p, hsa-miR-6836-3p, hsa-miR-6818-5p, hsa-miR-6868-5p, hsa-miR-8073, hsa-miR-190a-5p, hsa-miR-6132, hsa-miR-3652, hsa-miR-409-3p, hsa-miR-6808-5p, hsa-miR-301b-3p, hsa-miR-4798-3p,
hsa-miR-342-3p, hsa-miR-148b-5p, hsa-miR-122-5p, hsa-miR-449b-5p, hsa-miR-20b-5p, hsa-miR-3972, hsa-miR-4310, hsa-miR-6807-5p, hsa-miR-505-3p, hsa-miR-186-5p, hsa-miR-3617-3p, hsa-miR-520d-5p, hsa-miR-125a-5p, hsa-miR-1260a, hsa-miR-34a-5p, hsa-miR-892c-5p, hsa-miR-204-5p, hsa-miR-526b-3p, hsa-miR-203a-3p, hsa-miR-6872-3p, hsa-miR-6729-5p, hsa-miR-18a-5p, hsa-miR-4266, hsa-miR-3622b-5p, hsa-miR-520h,
hsa-miR-7106-5p, hsa-miR-4649-5p, hsa-miR-3149, hsa-miR-3156-3p, hsa-miR-148a-3p, hsa-miR-124-3p, hsa-miR-4287, hsa-miR-627-3p, hsa-miR-7157-5p, hsa-miR-486-3p, hsa-miR-5698, hsa-miR-6760-3p, hsa-miR-6847-3p, hsa-miR-744-3p, hsa-miR-5006-5p, hsa-miR-6791-3p, hsa-miR-186-3p, hsa-miR-3127-5p, hsa-miR-5680, hsa-miR-603, hsa-miR-6814-5p, hsa-miR-1180-3p, hsa-miR-125b-1-3p, hsa-miR-3139, hsa-miR-6501-3p,
hsa-miR-148b-3p, hsa-miR-891a-3p, hsa-miR-106b-5p, hsa-miR-205-5p, hsa-miR-129-5p, hsa-miR-940, hsa-miR-16-5p, hsa-miR-181b-3p, hsa-miR-27b-5p, hsa-miR-3688-5p, hsa-miR-615-3p, hsa-miR-215-5p, hsa-miR-222-5p, hsa-miR-1228-5p, hsa-miR-192-5p, hsa-miR-6836-5p, hsa-miR-190b-5p, hsa-miR-424-3p, hsa-miR-6825-5p, hsa-miR-3692-5p, hsa-miR-6778-3p, hsa-miR-122b-5p, hsa-miR-197-3p, hsa-miR-3074-5p, hsa-miR-1257,
hsa-miR-6068, hsa-miR-4269, hsa-miR-4446-3p, hsa-miR-454-3p, hsa-miR-6864-3p, hsa-miR-4526, hsa-miR-92b-3p, hsa-miR-4679, hsa-miR-4781-5p, hsa-miR-142-3p, hsa-miR-195-5p, hsa-miR-1260b, hsa-miR-592, hsa-miR-101-5p, hsa-miR-4755-3p, hsa-miR-299-3p, hsa-miR-421, hsa-miR-1277-5p, hsa-miR-4514, hsa-miR-597-5p, hsa-miR-15b-5p, hsa-miR-3918, hsa-miR-4477a, hsa-miR-511-3p, hsa-miR-188-3p,
hsa-miR-3672, hsa-miR-3194-3p, hsa-miR-513a-3p, hsa-miR-6755-3p, hsa-miR-20a-5p, hsa-miR-1287-5p, hsa-miR-668-3p, hsa-miR-328-3p, hsa-miR-519a-3p, hsa-miR-548c-3p, hsa-miR-222-3p
